Organism: Gallus gallus
Source: Gene Ontology annotations
Aspect: biological process
Evidence codes: IEA electronic annotation; ISS sequence or structural similarity

Genes annotated directly (1):
- GATA3 (GATA binding protein 3): involved in, ISS; IEA

Genes annotated directly: involved in, IEA (17):
ADAMTS19 ADAMTS5 BMP4 DLL4 ELN GATA4 GATA5 NOS3 NOTCH1 RB1 SLIT2 SLIT3 SMAD6 SOX9 TBX20 TIE1 TWIST1

GO term: aortic valve morphogenesis
The process in which the structure of the aortic valve is generated and organized.
Identifier: GO:0003180
Parent terms: is a heart valve morphogenesis; part of aortic valve development
